ENT1 (Saccharomyces cerevisiae): relations recorded in curated interaction databases

ENT1 interacts with CCR4 (BioGRID) [PMID 29158339]; CHC1 (BioGRID) [PMID 10449404, 12529323, 14704157, 15992543]; SLA2 (IntAct/BioGRID) [PMID 22927393]; SSA2 (IntAct) [PMID 16429126].